# focal segmental glomerulosclerosis 2

Organism: Mus musculus
Source: Rat Genome Database disease ontology annotations
Evidence codes: IAGP association of genotype and phenotype; ISO sequence orthology

A focal segmental glomerulosclerosis that has material basis in a mutation of the TRPC6 gene on chromosome 11q22.1.

Genes annotated directly (1):
- Trpc6 (transient receptor potential cation channel, subfamily C, member 6): IAGP from MouseDO; ISO from CTD; ISO from OMIM; 1 more

Identifier: DOID:0111129
Synonyms: FSGS2; TRPC6-RELATED CONDITION; TRPC6-RELATED DISORDERS
Parent terms: is a autosomal dominant disease; is a focal segmental glomerulosclerosis
